PMC10915952__F3
Homo sapiens, Harmonizome dataset PFOCR Pathway Figure Associations 2024

The crosstalk between the Wnt and bone morphogenetic protein signaling pathways in osteogenesis (Pathway Figure Optical Character Recognition, )

Study: PMC10915952
Link: https://pfocr.wikipathways.org/figures/PMC10915952__F3.html
Set type: pathway
Association: protein-pathway associations extracted from figures in published literature
Measurement: association by literature curation

Genes (8):
- RUNX2 (RUNX family transcription factor 2)
- APC (APC regulator of Wnt signaling pathway)
- MSC (musculin)
- SMAD5 (SMAD family member 5)
- SMAD1 (SMAD family member 1)
- GSK3B (glycogen synthase kinase 3 beta)
- RHO (rhodopsin)
- CTNNB1 (catenin beta 1)
